# Infectious Ectromelia

Organism: Mus musculus
Source: Rat Genome Database disease ontology annotations
Evidence codes: IMP mutant phenotype; ISO sequence orthology

A viral infection of mice, causing edema and necrosis followed by limb loss.

Genes annotated directly (4):
- Klrk1 (killer cell lectin-like receptor subfamily K, member 1): susceptibility, IMP PMID:18266471
- Mapk8 (mitogen-activated protein kinase 8): exacerbates, IMP PMID:24673683
- Tnfrsf8 (tumor necrosis factor receptor superfamily, member 8): ISO from CTD PMID:12235215
- Tnfsf8 (tumor necrosis factor (ligand) superfamily, member 8): ISO from CTD PMID:12235215

Identifier: DOID:9002137
Synonyms: Mouse Pox; Mousepox
Parent terms: is a milker's nodule; is a Rodent Diseases
